GO term: protein carboxyl O-methyltransferase activity
Species: Canis lupus familiaris
Database: Gene Ontology annotations
Description: Catalysis of the transfer of a methyl group to a carboxyl group on a protein.
Identifier: GO:0051998
Synonyms: protein carboxyl methyltransferase activity
Parent terms: is a protein methyltransferase activity; is a carboxyl-O-methyltransferase activity
Child terms with annotated genes: protein C-terminal carboxyl O-methyltransferase activity (2); protein-L-isoaspartate (D-aspartate) O-methyltransferase activity (3)
Aspect: molecular function
Evidence codes: IEA electronic annotation

Genes annotated directly (1):
- DCPH1 (damage control phosphatase 1): enables, IEA

Further genes annotated to more specific terms (5):
- GPR153 (G protein-coupled receptor 153)
- LCMT1 (leucine carboxyl methyltransferase 1)
- PCMT1 (protein-L-isoaspartate (D-aspartate) O-methyltransferase)
- PCMTD1 (protein-L-isoaspartate (D-aspartate) O-methyltransferase domain containing 1)
- PCMTD2 (protein-L-isoaspartate (D-aspartate) O-methyltransferase domain containing 2)
